Organism: Mus musculus
Source: Rat Genome Database disease ontology annotations
Evidence codes: IAGP association of genotype and phenotype; ISO sequence orthology

Genes annotated directly (6):
- Ap1s2 (adaptor-related protein complex 1, sigma 2 subunit): ISO from ClinVar
- Cask (calcium/calmodulin dependent serine protein kinase): ISO from ClinVar PMID:22452838
- Ddx3x (DEAD box helicase 3, X-linked): ISO from ClinVar PMID:25741868
- Arx (aristaless related homeobox): IAGP from MouseDO
- Rab39b (RAB39B, member RAS oncogene family): IAGP from MouseDO
- Kdm5c (lysine demethylase 5C): ISO from ClinVar PMID:28492532

Further genes annotated to more specific terms (61):
Ophn1, Pola1, Hs6st2, Cul4b, Las1l, Zdhhc9, Fgf13, Zmym3, Zfx, Nono, Taf1, Nphp1, Pqbp1, Thoc2, Cstf2, Mecp2, Satb2, Pitx2, Smarce1, Gria3, Ctcf, Clcn4, Usp9x, Zc4h2, Atp6ap2,
Fgd1, Rlim, Eif2s3x, Med12, Hdac8, Hivep2, Huwe1, Glra2, Slc9a7, Ube2a, Sptan1, Hnrnph2, Shroom4, Stag2, Cdkl5, Upf3b, Nkap, Hsd17b10, Phf6, Rbmx, Msl3, Prps1, Kif1a, Fam50a, Slc9a6,
Camta1, Atrx, Wnk3, Iqsec2, Rpl10, Cnksr2, Rmnd1, Sms, Phf8, Igbp1, Aff2

Disease: syndromic X-linked intellectual disability
A syndromic intellectual disability characterized by an X-linked inheritance pattern.
Identifier: DOID:0060309
Synonyms: syndromic X-linked mental retardation
Parent terms: is a syndromic intellectual disability; is a X-Linked Intellectual Developmental Disorders
Child terms with annotated genes: Arts syndrome (2); Borjeson-Forssman-Lehmann syndrome (1); Armfield syndrome (1); Renpenning syndrome (1); syndromic X-linked intellectual disability Lubs type (1); syndromic X-linked intellectual disability 5 (2); MEHMO syndrome (1); syndromic X-linked intellectual disability Snyder type (1); Prieto syndrome (1); syndromic X-linked intellectual disability Hedera type (2); syndromic X-linked intellectual disability Najm type (1); syndromic X-linked intellectual disability Claes-Jensen type (3); syndromic X-linked intellectual disability type 10 (1); syndromic X-linked intellectual disability Turner type (2); syndromic X-linked intellectual disability Siderius type (1); Wilson-Turner syndrome (2); Wieacker-Wolff syndrome (1); corpus callosum agenesis-intellectual disability-coloboma-micrognathia syndrome (1); syndromic X-linked intellectual disability 34 (1); syndromic X-linked intellectual disability Nascimento type (1); syndromic X-linked intellectual disability 14 (1); syndromic X-linked intellectual disability Cabezas type (1); syndromic X-linked intellectual disability 94 (1); syndromic X-linked intellectual disability Raymond type (2); Christianson syndrome (9); syndromic X-linked intellectual disability Shashi type (2); X-linked intellectual disability-psychosis-macroorchidism syndrome (3); female-restricted Wieacker-Wolff syndrome (1); syndromic X-linked intellectual disability Pilorge type (1); syndromic X-linked intellectual developmental disorder Bain type (1); X-linked neurodevelopmental disorder with poor or absent speech and behavioral abnormalities (1); syndromic X-linked intellectual developmental disorder, Snijders Blok type (2); syndromic X-linked mental retardation 35 (1); syndromic X-linked mental retardation Hough type (1); Billuart-type X-linked syndromic intellectual developmental disorder (1); X-linked intellectual disability-hypotonic facies syndrome-1 (2); X-linked intellectual developmental disorder 109 (1); syndromic X-linked intellectual disorder Lujan-Fryns-type (1); X-linked mental retardation Gustavson type (1); Basilicata-Akhtar syndrome (1); Van Esch-O'Driscoll syndrome (1); Paganini-Miozzo syndrome (1); X-linked intellectual developmental disorder 108 (2); Mullegama-Klein-Martinez syndrome (1); female-restricted syndromic X-linked intellectual disability 99 (1); Tonne-Kalscheuer syndrome (1); X-linked intellectual disability-short stature-overweight syndrome (1); Raynaud-Claes syndrome (1); Stocco Dos Santos type X-linked intellectual disability (1); Partington syndrome (1); X-linked Aarskog syndrome (1); X-Linked Intellectual Developmental Disorder 110 (1); syndromic X-linked intellectual disability 33 (1); INTELLECTUAL DEVELOPMENTAL DISORDER, X-LINKED, SYNDROMIC, HACKMANN-DI DONATO TYPE (1); syndromic X-linked intellectual developmental disorder 37 (1); X-Linked Intellectual Developmental Disorder 113 (1); X-Linked Intellectual Developmental Disorder 112 (1)
